GO term: nephrogenic mesenchyme morphogenesis
Species: Macaca mulatta
Database: Gene Ontology annotations
Description: The process in which the anatomical structures of a nephrogenic mesenchymal tissue are generated and organized. Nephrogenic mesenchyme is the tissue made up of loosely connected mesenchymal cells in the nephron.
Identifier: GO:0072134
Parent terms: is a kidney mesenchyme morphogenesis; part of nephrogenic mesenchyme development
Aspect: biological process
Evidence codes: IEA electronic annotation

Genes annotated directly (1):
- BMP7 (bone morphogenetic protein 7): involved in, IEA
